# PHGDH

Organism: Homo sapiens
Source: miEAA, NPInter precursor

microRNAs (2):
- hsa-mir-122
- hsa-mir-107
